# filariasis

Organism: Mus musculus
Source: Rat Genome Database disease ontology annotations
Evidence codes: IMP mutant phenotype

A parasitic helminthiasis infectious disease that involves parasitic infection of the lymphatics and subcutaneous tissue by nematodes of the superfamily Filarioidea.

Genes annotated directly (2):
- Il1rl1 (interleukin 1 receptor-like 1): IMP PMID:27592711
- Prg2 (proteoglycan 2, bone marrow): IMP PMID:24626328

Further genes annotated to more specific terms (5):
- H2-Aa (histocompatibility 2, class II antigen A, alpha)
- H2-Pa (histocompatibility 2, P region alpha locus)
- Il13 (interleukin 13)
- Il1r1 (interleukin 1 receptor, type I)
- Tlr4 (toll-like receptor 4)

Identifier: DOID:1080
Synonyms: disease due to superfamily Filarioidea; elaeophoriases; elaeophoriasis; Filariases; filarioidea infection; filarioidea infections
Parent terms: is a skin disease; is a lymphatic system disease; is a Spirurida Infections
Child terms with annotated genes: onchocerciasis (5)
